Organism: Homo sapiens
Source: miEAA, miRPathDB GO Biological process mature

microRNAs (41):
hsa-miR-153-3p, hsa-miR-31-3p, hsa-miR-21-5p, hsa-miR-451a, hsa-miR-4761-3p, hsa-miR-29b-3p, hsa-miR-1-3p, hsa-miR-22-3p, hsa-miR-9-5p, hsa-miR-203a-3p, hsa-miR-376c-3p, hsa-miR-200b-3p, hsa-miR-574-3p, hsa-miR-124-3p, hsa-miR-429, hsa-miR-34a-3p, hsa-miR-483-3p, hsa-miR-93-5p, hsa-miR-34a-5p, hsa-miR-301a-5p, hsa-miR-29a-3p, hsa-miR-206, hsa-miR-205-5p, hsa-miR-19a-3p, hsa-miR-486-3p,
hsa-miR-222-3p, hsa-miR-135a-5p, hsa-miR-126-3p, hsa-miR-218-5p, hsa-miR-487a-3p, hsa-miR-223-3p, hsa-miR-6132, hsa-miR-17-5p, hsa-miR-6836-5p, hsa-miR-448, hsa-miR-33b-5p, hsa-miR-9-3p, hsa-miR-663a, hsa-miR-200a-3p, hsa-miR-101-3p, hsa-miR-200c-3p

microRNA set: cell morphogenesis involved in differentiation
